Esophagus - Gastroesophageal Junction Male 70-79
Homo sapiens, Enrichr library GTEx Tissues V8 2023

Set type: genes expressed above or below average in a tissue or tissue sample
Resource: https://gtexportal.org/home/

Up-regulated or higher (100):
A4GALT, ABL1, ADAM33, ADAMTSL4, ANKS1A, C1QTNF3, CACNB2, CBY1, CDHR3, CDPF1, CNGA3, COL4A5, COL4A6, COL6A1, CUEDC1, DBN1, DEFB124, DENND2A, DHX35, DMPK, DPT, EFCC1, EML1, F2RL2, FAM89B,
FGL2, FOXF1, FOXF2, FOXP1, GLP2R, HIF3A, HOXA2, HOXA3, HOXA4, HOXB2, HOXB3, HOXB4, HS1BP3, HSF4, HTRA3, IGF1, IGHMBP2, ISL2, JPH2, KCNQ4, KIAA0753, LIMS2, LRRN4CL, LTBP4, LZTS2,
MAMDC2, MANBAL, MARVELD1, MEIS1, MPZL1, MRGPRF, MYL6, MYOC, NFASC, NFIA, NKX6-1, NME4, NPFF, NPIPB13, NTRK1, P2RX2, PDLIM7, PHF19, PID1, PLEKHO1, PLXDC1, PPP1R12C, RBPMS, REM1, RGMB,
ROR2, RSPO3, SCARA5, SELENOM, SERPINE2, SHISA3, SLC1A7, SLC29A1, SMTN, SNAPC2, SSC5D, STARD9, STON1-GTF2A1L, SUPT20HL1, SYNM, TGFB1I1, THBS3, TNFSF12, TNXB, TPCN2, TPSD1, TRIM47, TRMT61A, ZNF232, ZNF511
